GO0019237 centromeric dna binding
Homo sapiens, miEAA, miRWalk GO mature

microRNAs (25):
hsa-let-7b-5p, hsa-miR-1-3p, hsa-miR-101-3p, hsa-miR-124-3p, hsa-miR-148b-3p, hsa-miR-149-5p, hsa-miR-151a-3p, hsa-miR-155-5p, hsa-miR-15a-5p, hsa-miR-16-5p, hsa-miR-183-5p, hsa-miR-18a-3p, hsa-miR-20a-5p, hsa-miR-21-5p, hsa-miR-222-3p, hsa-miR-296-3p, hsa-miR-324-5p, hsa-miR-326, hsa-miR-345-5p, hsa-miR-34a-5p, hsa-miR-423-3p, hsa-miR-484, hsa-miR-615-3p, hsa-miR-92a-3p, hsa-miR-92b-3p
